Organism: Homo sapiens
Source: Probes & Drugs

Targets (30):
- KDM6B (lysine demethylase 6B): biochemical pActivity 4.5
- HIF1AN (hypoxia inducible factor 1 subunit alpha inhibitor): biochemical pActivity 5.52
- CPHA2: biochemical pActivity 4.77
- FFP: biochemical pActivity 4.45
- FTO (FTO alpha-ketoglutarate dependent dioxygenase): biochemical pActivity 5.08
- ALDH1A1 (aldehyde dehydrogenase 1 family member A1): biochemical pActivity 5.85
- KDM8 (lysine demethylase 8 (putative)): biochemical pActivity 6.3
- KDM2A (lysine demethylase 2A): biochemical pActivity 5.39
- KDM4C (lysine demethylase 4C): biochemical pActivity 5.81; cellular pActivity 5.03
- EGLN3 (egl-9 family hypoxia inducible factor 3): biochemical pActivity 5.16
- TET2 (tet methylcytosine dioxygenase 2): cellular pActivity 5.29
- TET1 (tet methylcytosine dioxygenase 1): cellular pActivity 5.77
- KDM4A (lysine demethylase 4A): inhibitor; biochemical pActivity 6.15; cellular pActivity 5.38
- KDM7A (lysine demethylase 7A): biochemical pActivity 4.82
- ALKBH5 (alkB homolog 5, RNA demethylase): biochemical pActivity 5.03
- EGLN1 (egl-9 family hypoxia inducible factor 1): biochemical pActivity 5.22; cellular pActivity 5.21
- KDM4D (lysine demethylase 4D): biochemical pActivity 5.62
- ASPH (aspartate beta-hydroxylase): biochemical pActivity 7.52
- A085R: cellular pActivity 5.38
- MAPT (microtubule associated protein tau): biochemical pActivity 5.05
- KDM5D (lysine demethylase 5D): biochemical pActivity 5.6
- KDM3A (lysine demethylase 3A): biochemical pActivity 5.29
- KDM5C (lysine demethylase 5C): biochemical pActivity 6.3
- KDM4E (lysine demethylase 4E): inhibitor; biochemical pActivity 5.85
- FBXO3 (F-box protein 3): biochemical pActivity 5.75
- EGLN2 (egl-9 family hypoxia inducible factor 2): biochemical pActivity 5.16; cellular pActivity 5.82
- KDM5B (lysine demethylase 5B): biochemical pActivity 5.52; cellular pActivity 5.52
- TET3 (tet methylcytosine dioxygenase 3): cellular pActivity 6.11
- KDM5A (lysine demethylase 5A): biochemical pActivity 4.0; cellular pActivity 5.72
- BBOX1 (gamma-butyrobetaine hydroxylase 1): biochemical pActivity 4.09

Compound: Lutidinic Acid
